# mating projection tip membrane

Organism: Schizosaccharomyces pombe
Source: Gene Ontology annotations
Aspect: cellular component
Evidence codes: EXP inferred from experiment; IDA direct assay

The portion of the plasma membrane surrounding a mating projection tip.

Genes annotated directly (8):
- cdc42 (Rho family GTPase Cdc42): is active in, EXP PMID:41855172
- mam1 (M-factor transmembrane transporter Mam1): is active in, EXP PMID:27798845
- prm1 (conjugation protein Prm1): is active in, EXP PMID:24514900
- gpa1 (G-protein alpha subunit): is active in, EXP PMID:27798845
- map3 (pheromone M-factor receptor Map3): is active in, EXP PMID:27798845
- dni2 (claudin-like protein Dni2): is active in, IDA PMID:29134248
- dni1 (tetraspan protein, claudin Dni1): is active in, IDA PMID:19627505; IDA PMID:29134248
- ste7 (meiosis specific arrestin family membrane adaptor Ste7): is active in, EXP PMID:41844616

Identifier: GO:0070867
Synonyms: mating projection membrane fusion domain
Parent terms: is a plasma membrane of cell tip; part of mating projection tip; part of mating projection membrane
